Compound: Thiazides, plain
Species: Homo sapiens
Database: DGIdb

Targets (8):
- SLC12A3 (solute carrier family 12 member 3): PharmGKB
- ADRB3 (adrenoceptor beta 3): PharmGKB
- GNB3 (G protein subunit beta 3): PharmGKB
- AGTR1 (angiotensin II receptor type 1): PharmGKB
- NELFCD (negative elongation factor complex member C/D): PharmGKB
- ACE (angiotensin I converting enzyme): PharmGKB
- SLCO2A1 (solute carrier organic anion transporter family member 2A1): PharmGKB
- PRKCA (protein kinase C alpha): PharmGKB
